Organism: Mus musculus
Source: Alliance of Genome Resources curated wild-type expression
Aspect: anatomical structure

Genes expressed here (50):
- Amhr2 (anti-Mullerian hormone type 2 receptor): (TS25, RNA in situ)
- Axin2 (axin 2): (TS25, RNA in situ)
- Baz2a (bromodomain adjacent to zinc finger domain, 2A): (TS25, RNA in situ)
- Bmi1 (Bmi1 proto-oncogene, polycomb ring finger): (TS25, RNA in situ)
- Cd24a (CD24a antigen): (TS25, RNA in situ)
- Cd44 (CD44 antigen): (TS25, RNA in situ); (TS27, RNA in situ)
- Cdh1 (cadherin 1): (TS25, RNA in situ)
- Dnmt1 (DNA methyltransferase 1): (TS23, RNA in situ); (TS24, RNA in situ); 4 more
- Dnmt3a (DNA methyltransferase 3A): (TS27, RNA in situ); (TS23, RNA in situ); 4 more
- Dnmt3b (DNA methyltransferase 3B): (TS24, RNA in situ); (TS23, RNA in situ); 1 more
- Eaf2 (ELL associated factor 2): (TS25, RNA in situ)
- Esrrg (estrogen-related receptor gamma): (TS25, RNA in situ)
- Fgf9 (fibroblast growth factor 9): (TS25, RNA in situ)
- Fzd7 (frizzled class receptor 7): (TS25, RNA in situ)
- Grhl2 (grainyhead like transcription factor 2): (TS25, RNA in situ)
- Ilf3 (interleukin enhancer binding factor 3): (TS25, RNA in situ)
- Itga3 (integrin alpha 3): (TS25, RNA in situ)
- Itga6 (integrin alpha 6): (TS25, RNA in situ)
- Jag1 (jagged 1): (TS25, RNA in situ)
- Kdm1a (lysine (K)-specific demethylase 1A): (TS23, RNA in situ); (TS25, RNA in situ); 4 more
- Kit (Kit proto-oncogene receptor tyrosine kinase): (TS25, RNA in situ)
- Kremen1 (kringle containing transmembrane protein 1): (TS25, RNA in situ)
- Krt14 (keratin 14): (TS25, RNA in situ)
- Krt20 (keratin 20): (TS25, RNA in situ)
- Krt7 (keratin 7): (TS25, RNA in situ)
- Lrp5 (low density lipoprotein receptor-related protein 5): (TS25, RNA in situ)
- Mbd2 (methyl-CpG binding domain protein 2): (TS24, RNA in situ); (TS26, RNA in situ); 2 more
- Mif (macrophage migration inhibitory factor (glycosylation-inhibiting factor)): (TS25, RNA in situ)
- Pelo (pelota mRNA surveillance and ribosome rescue factor): (TS25, RNA in situ)
- Ptk2 (PTK2 protein tyrosine kinase 2): (TS25, RNA in situ)
- Rac1 (Rac family small GTPase 1): (TS25, RNA in situ)
- Rgs5 (regulator of G-protein signaling 5): (TS25, RNA in situ)
- Rnf187 (ring finger protein 187): (TS25, RNA in situ)
- Ror2 (receptor tyrosine kinase-like orphan receptor 2): (TS25, RNA in situ)
- Rspo1 (R-spondin 1): (TS25, RNA in situ)
- Sema3c (sema domain, immunoglobulin domain (Ig), short basic domain, secreted, (semaphorin) 3C): (TS25, RNA in situ)
- Snai2 (snail family zinc finger 2): (TS25, RNA in situ)
- Snai3 (snail family zinc finger 3): (TS25, RNA in situ)
- Sprr1a (small proline-rich protein 1A): (TS25, RNA in situ)
- Srd5a2 (steroid 5 alpha-reductase 2): (TS25, RNA in situ)
- Upk1b (uroplakin 1B): (TS25, RNA in situ)
- Upk3a (uroplakin 3A): (TS25, RNA in situ)
- Wdr77 (WD repeat domain 77): (TS25, RNA in situ)
- Wif1 (Wnt inhibitory factor 1): (TS25, RNA in situ)
- Wnt10a (WNT family member 10A): (TS25, RNA in situ)
- Wnt16 (WNT family member 16): (TS25, RNA in situ)
- Wnt2b (wingless-type MMTV integration siteWNT): (TS25, RNA in situ)
- Wnt3a (WNT family member 3A): (TS25, RNA in situ)
- Wnt4 (WNT family member 4): (TS25, RNA in situ)
- Wnt6 (WNT family member 6): (TS25, RNA in situ)

Further genes annotated to more specific terms (3):
Wnt7b, Lrp6, Tmprss2

Structure: epithelium of ventral pelvic urethra of female
Identifier: EMAPA:32282
Parent terms: part of epithelium of pelvic urethra of female
Child terms with annotated genes: superficial cell layer of ventral pelvic urethra of female (23); basal cell layer of ventral pelvic urethra of female (38); intermediate cell layer of ventral pelvic urethra of female (39)
